Organism: Homo sapiens
Source: Harmonizome dataset GO Biological Process Annotations
Set type: biological process
Association: gene-biological process associations from curated gene annotations
Measurement: association by literature curation

Genes (24):
GRIN2B GRIA1 GRID2 GRIN3B GRIK4 GRIA3 GRIA4 GRIK2 GRID1 GRIK1 CLN3 GRIN3A APP GRIN1 GRIK3 GRIA2 GRIN2D GRIN2C CDK5R1 PTK2B ATP1A3 CPEB4 GRIK5 GRIN2A

Set: ionotropic glutamate receptor signaling pathway
A series of molecular signals initiated by glutamate binding to a glutamate receptor on the surface of the target cell, followed by the movement of ions through a channel in the receptor complex. Ends with regulation of a downstream cellular process, e.g. transcription. (Gene Ontology, GO_0035235)
Link: http://amigo.geneontology.org/amigo/term/GO:0035235
